Organism: Homo sapiens
Source: Enrichr library PFOCR Pathways 2023
Set type: genes read from a pathway figure of a published paper
Resource: https://pfocr.wikipathways.org/

Genes (9):
BAX, IRF3, IRF7, MYD88, TLR2, TLR3, TLR4, TLR7, TOLLIP

Set: PMC4422156 F1
Study: PMC4422156
